HSF3 (AT5G16820) (part 3 of 3)
Arabidopsis thaliana, AGRIS AtRegNet

DAP-seq targets, PMID 27203113, continued:
AT5G43960, AT5G44005, AT5G44010, AT5G44080, AT5G44090, AT5G44150, AT5G44230, AT5G44250, AT5G44350, AT5G44360, AT5G44380, AT5G44500, AT5G44660, AT5G44690, AT5G44730, AT5G44760, AT5G44820, AT5G44990, AT5G45170, AT5G45190, AT5G45200, AT5G45210, AT5G45230, AT5G45240, AT5G45275,
AT5G45276, AT5G45290, AT5G45450, AT5G45469, AT5G45520, AT5G45530, AT5G45570, AT5G45605, AT5G45630, AT5G45690, AT5G45700, AT5G45715, AT5G45720, AT5G45730, AT5G45760, AT5G45775, AT5G45850, AT5G46040, AT5G46100, AT5G46140, AT5G46150, AT5G46170, AT5G46230, AT5G46417, AT5G46450,
AT5G46490, AT5G46520, AT5G46600, AT5G46610, AT5G46710, AT5G46730, AT5G46850, AT5G46910, AT5G46920, AT5G46970, AT5G47020, AT5G47130, AT5G47160, AT5G47210, AT5G47306, AT5G47420, AT5G47430, AT5G47460, AT5G47480, AT5G47570, AT5G47590, AT5G47700, AT5G47710, AT5G47830, AT5G47920,
AT5G48110, AT5G48175, AT5G48220, AT5G48310, AT5G48360, AT5G48370, AT5G48420, AT5G48480, AT5G48570, AT5G48575, AT5G48940, AT5G49000, AT5G49015, AT5G49040, AT5G49138, AT5G49200, AT5G49210, AT5G49334, AT5G49380, AT5G49400, AT5G49435, AT5G49470, AT5G49530, AT5G49555, AT5G49680,
AT5G49690, AT5G49710, AT5G49770, AT5G49780, AT5G49920, AT5G49950, AT5G49960, AT5G50010, AT5G50011, AT5G50012, AT5G50130, AT5G50136, AT5G50220, AT5G50270, AT5G50310, AT5G50330, AT5G50350, AT5G50423, AT5G50450, AT5G50460, AT5G50860, AT5G51030, AT5G51055, AT5G51105, AT5G51130,
AT5G51195, AT5G51370, AT5G51380, AT5G51440, AT5G51530, AT5G51630, AT5G51670, AT5G51740, AT5G51800, AT5G51900, AT5G51920, AT5G52010, AT5G52150, AT5G52180, AT5G52220, AT5G52355, AT5G52415, AT5G52450, AT5G52530, AT5G52540, AT5G52620, AT5G52660, AT5G52710, AT5G52760, AT5G52780,
AT5G52820, AT5G52880, AT5G52882, AT5G52890, AT5G52901, AT5G52960, AT5G52970, AT5G53070, AT5G53100, AT5G53140, AT5G53144, AT5G53150, AT5G53320, AT5G53330, AT5G53360, AT5G53440, AT5G53486, AT5G53500, AT5G53635, AT5G53680, AT5G53770, AT5G53780, AT5G53800, AT5G53815, AT5G53840,
AT5G53990, AT5G54165, AT5G54200, AT5G54240, AT5G54300, AT5G54330, AT5G54480, AT5G54550, AT5G54560, AT5G54580, AT5G54870, AT5G54910, AT5G54920, AT5G54940, AT5G55050, AT5G55100, AT5G55180, AT5G55290, AT5G55450, AT5G55530, AT5G55660, AT5G55770, AT5G55830, AT5G55860, AT5G55870,
AT5G55893, AT5G55896, AT5G55900, AT5G55970, AT5G56040, AT5G56200, AT5G56240, AT5G56350, AT5G56410, AT5G56430, AT5G56440, AT5G56460, AT5G56480, AT5G56590, AT5G56670, AT5G56700, AT5G56747, AT5G56820, AT5G56840, AT5G56850, AT5G56940, AT5G56960, AT5G57035, AT5G57120, AT5G57123,
AT5G57181, AT5G57200, AT5G57210, AT5G57250, AT5G57345, AT5G57400, AT5G57460, AT5G57610, AT5G57655, AT5G57670, AT5G57700, AT5G57747, AT5G57760, AT5G57910, AT5G57960, AT5G58020, AT5G58110, AT5G58390, AT5G58420, AT5G58490, AT5G58510, AT5G58530, AT5G58540, AT5G58660, AT5G58680,
AT5G58720, AT5G58787, AT5G58790, AT5G58800, AT5G58810, AT5G58950, AT5G59050, AT5G59130, AT5G59230, AT5G59250, AT5G59350, AT5G59500, AT5G59600, AT5G59660, AT5G59760, AT5G59840, AT5G60050, AT5G60090, AT5G60142, AT5G60170, AT5G60260, AT5G60270, AT5G60280, AT5G60470, AT5G60520,
AT5G60580, AT5G60590, AT5G60630, AT5G60700, AT5G60730, AT5G60800, AT5G60820, AT5G60990, AT5G61040, AT5G61190, AT5G61240, AT5G61340, AT5G61350, AT5G61510, AT5G61550, AT5G61570, AT5G61590, AT5G61880, AT5G61940, AT5G61990, AT5G62030, AT5G62130, AT5G62140, AT5G62200, AT5G62240,
AT5G62370, AT5G62420, AT5G62580, AT5G62620, AT5G62627, AT5G62650, AT5G62730, AT5G62750, AT5G62770, AT5G62865, AT5G62900, AT5G62970, AT5G63070, AT5G63080, AT5G63100, AT5G63195, AT5G63225, AT5G63300, AT5G63370, AT5G63630, AT5G63830, AT5G63940, AT5G63941, AT5G64170, AT5G64230,
AT5G64400, AT5G64420, AT5G64450, AT5G64500, AT5G64550, AT5G64552, AT5G64572, AT5G64600, AT5G64640, AT5G64690, AT5G64830, AT5G64950, AT5G64970, AT5G65015, AT5G65120, AT5G65180, AT5G65220, AT5G65250, AT5G65290, AT5G65400, AT5G65480, AT5G65500, AT5G65550, AT5G65660, AT5G65685,
AT5G65687, AT5G65750, AT5G65910, AT5G65920, AT5G65925, AT5G66000, AT5G66010, AT5G66052, AT5G66070, AT5G66090, AT5G66150, AT5G66180, AT5G66270, AT5G66420, AT5G66440, AT5G66455, AT5G66470, AT5G66490, AT5G66500, AT5G66550, AT5G66600, AT5G66650, AT5G66710, AT5G66720, AT5G66770,
AT5G66860, AT5G66890, AT5G66900, AT5G67050, AT5G67340, AT5G67350, AT5G67385, AT5G67411, AT5G67430, ATAF2, ATB' DELTA, AtCaN2, AtCDC48B, AtCDC48C, ATCHX1, ATCHX13, ATCHX5, ATCHX8, ATCS, ATCSLB05, ATCSLC08, ATE1, ATERDJ3A, ATERDJ3B, ATG12A,
ATG13, ATG8B, ATG8C, ATG8D, ATG8H, ATHSP22.0, ATHXK4, AtIPCS1, AtIPCS2, ATK5, ATL2, ATL3, ATL4, ATL4H, ATLIG4, ATM, ATMAP4K ALPHA1, ATMIN7, ATMPK8, ATMS1, ATN, ATO, ATOEP16-2, ATOZI1, ATPMEPCRC,
ATPMEPCRD, AtPOT1a, ATPQ, ATR, ATR2, ATRER1C1, ATRX, ATRZ-1A, ATS9, ATSAC1, AtSec20, ATSK12, ATSLY1, ATSMC2, AtSPO22, ATSRL1, ATSTE24, ATSYTF, ATX1, ATXR2, ATYKT62, AUD1, AUG2, AUG3, AUR1,
AVA-P1, AVA-P2, B160, BAG1, BAG2, BAG5, BAG6, BAM1, BAM3, BAM4, BAM6, BAS1, BASL, BAT5, BBD1, BBM, BBX17, BDG1, BEE1, BEL1, BET9, BETA-OHASE 2, BG1, BGAL10, BGAL12,
BGAL15, BGAL16, BGAL2, BGAL3, BGAL5, BGAL7, BGAL8, BGL2, BGLU18, BGLU28, BGLU43, BGLU47, bHLH11, bHLH115, bHLH34, bHLH39, BHLH92, BI1, BIA1, BIGYIN, BIK1, BIL4, BIM3, BIO2, BIR1,
BKI1, BLH6, BLH8, BMY2, BOB1, BON2, BOP1, BOR1, BPC3, BPEp, BPM1, BPM2, BPM4, BR6OX2, BRCC36B, BRI1, BRL1, BRL2, BRL3, BRU6, BRX-LIKE3, BS1, BSK10, BSL2, BSL3,
BSM, BT2, BT3, BTI2, BTS, BUD2, BUG22, bZIP, BZIP17, BZIP28, BZIP49, bZIP58, BZO1, BZO2H1, c-NAD-MDH1, c-NAD-MDH3, C/VIF1, C4H, CA1, CA2, CAC1, CAC2, CAD2, CAD3, CAD5,
CAD6, CAD9, CAF1b, CAK4, CAL, CAM1, CAM7, CAMS1, Cand7, Cand8, CARB, CAT1, CAT2, CAT6, CAX1, CAX2, CAX3, CAX4, CB5-C, CB5-E, CBL, CBL1, CBL8, CCD1, CCD8,
CCP1, CCP3, CCR1, CCR2, CCR3, CCS, CDC20.1, CDC20.4, CDC27a, CDC45, CDC48, CDC48B, CDC5, CDEF1, CDF1, CDF2, CDG1, CDI, CDPMEK, CDS2, CDSP32, CDT1A, CDT1B, CEN2, CER1,
CER3, CER7, CESA1, CESA2, CF9, CFM2, CFM3A, CGA1, CHC1, CHL, CHLI2, CHR4, CHR42, CHR5, CHX11, CHX14, CHX18, CHX25, CHX27, CHX4, CI51, CID10, CID3, CID9, CIP111,
CIP7, CIPK15, CIPK23, CIPK5, CIPK7, CIPK8, CKB3, CKI1, ckl4, CKX6, CKX7, CLA1, CLASP, CLC-A, CLC-E, CLE27, CLE41, CLE43, CLE44, CLF, CLPB2, CLPB3, CLPB4, CLPS3, CLT2,
CLV2, CLV3, CM2, CM3, CML23, CML30, CML37, CMPG2, CNBT1, CNGC1, CNGC13, CNGC14, CNGC15, CNGC5, CNGC6, CNGC7, CNGC9, COAD, COBL10, COBL2, COL2, COL5, COL9, COPT6, COR413-PM2,
COR47, COX6B, CP1, CP12-2, cpHsc70-1, cpHsc70-2, CPK18, CPK22, CPK26, CPK27, CPK32, CPK9, CPL3, CPN10, CPN20, CPN60A, Cpn60beta2, Cpn60beta3, CPSF160, CPSUFE, cPT4, cPT5, CPUORF47, CR88, CRA1,
CRB, CRD1, CRF1, CRK1, CRK12, CRK15, CRK16, CRK23, CRK31, CRK34, CRK39, CRK41, CRL1, CRR1, CRR2, CRR21, CRR4, CRR42, CRT1, CRT1a, CRT3, CRU3, CRY1, CSA1, CSD3,
CSI1, CSLB01, CSLB03, CSLB04, CSLC04, CSLC12, CSLC5, CSLC6, CSLD6, CSN5A, CST, CSY5, CT-BMY, CTEXP, CTF18, CTF2A, CTR1, CUC2, CUL1, CUL2, CUL3, CUL3B, CUTA, CVP2, CW9,
cwINV6, CXE12, CXE16, CXE18, CXIP1, CXXS1, CXXS2, CYCA1;1, CYCA3;1, CYCA3;4, CYCB1;5, CYCB2;2, CYCB2;4, CYCB3;1, CYCD1;1, CYCP1;1, CYCT1;4, CYP38, CYP702A8, CYP704B1, CYP705A12, CYP705A13, CYP705A16, CYP705A23, CYP705A24,
CYP705A28, CYP705A33, CYP705A4, CYP705A6, CYP705A9, CYP706A4, CYP706A5, CYP706A6, CYP707A3, CYP707A4, CYP708A3, CYP709B2, CYP710A1, CYP710A2, CYP71A16, CYP71A24, CYP71A26, CYP71B12, CYP71B13, CYP71B2, CYP71B23, CYP71B28, CYP71B29, CYP71B3, CYP71B31,
CYP71B33, CYP71B34, CYP71B35, CYP71B4, CYP71B8, CYP721A1, CYP722A1, CYP72A8, CYP735A1, CYP735A2, CYP76C7, CYP76G1, CYP77A9, CYP79F2, CYP81D8, CYP81H1, CYP84A4, CYP86C2, CYP86C3, CYP87A2, CYP89A2, CYP89A6, CYP94B2, CYP94C1, CYP96A11,
CYP96A13, CYP96A2, CYP96A5, CYP96A7, CYP97A3, CYP98A9, CYS1, CYSD2, CYTC6A, D-CDES, D27, DAA1, DAD1, DAR4, DAR6, DAR7, DAYSLEEPER, DAZ1, DAZ3, DCAF1, DCL1, DCP5-L, DDB1A, DDI1, DEG1,
DEG14, DEK1, delta-ADR, DELTA-TIP, DER1, DER2.1, DER2.2, DEX1, DFL1, DG1, DGAT2, DGAT3, DGD2, DGK4, DGL, DGS1, DHAR1, DHAR2, DIM1A, DIM1B, DIN11, DIP2, DIR6, DIS1, DMC1,
DML1, DML3, DMP2, DNMT2, DOF1, DOF4.4, DOF4.7, DOGT1, DOT4, DR4, DRB2, DREB19, DREB2A, DREB2B, DRG1, DRP3A, DRP4A, DRP5A, DRT111, DSK2, DTX35, DVL21, DWA2, DWF5, E13L3,
EB1C, EBF2, EBS, EBS5, EC1.1, ECA2, ECT1, ECT3, ECT6, ECT7, EDA10, EDA11, EDA14, EDA16, EDA30, EDA41, EDA5, EDM2, EDR1, EDS5, EER4, EFE, EFR, EGL3, EGY3,
EID1, EIF2 ALPHA, EIF3C, EIF3G1, EIF4B1, EIF4E, EIN4, EIP9, ELF4-L1, ELF4-L3, ELF5A-1, ELF7, ELI3-1, ELIP1, ELO3, ELP1, EMB1006, EMB1030, emb1138, EMB1241, EMB1270, emb1345, emb1417, emb1427, emb1579,
EMB1586, EMB1674, EMB1793, EMB1865, emb1967, emb1997, EMB2016, EMB2083, EMB2271, EMB2279, EMB2369, emb2410, EMB2421, emb2444, EMB25, emb2734, emb2735, EMB2753, EMB2754, EMB2761, EMB2763, EMB2768, EMB2773, EMB2788, EMB2795,
EMB2804, EMB2813, EMB2820, EMB3103, EMB3108, EMB3120, EMB3129, EMB3131, EMB3135, EMB3136, EMB3137, EMB3141, EMB3144, EMB506, EME1B, EML2, EML4, EMP1, EMS1, ENH1, ENOC, ENODL11, ENODL12, ENODL14, ENODL17,
ENODL18, ENODL8, ENP, EPF2, EPR1, ER-ANT1, ERD10, ERD14, ERD3, ERD5, ERD7, ERDL6, ERF13, ERF3, ERF5, ERF7, ERG28, ERH3, ERL2, ERMO2, ERO1, ESC, ESD4, ESL1, ESM1,
ETFBETA, ETO1, ETP2, ETR1, ETR2, EX1, EXL4, EXO70B1, EXO70C1, EXO70D1, EXO70D3, EXO70F1, EXO70G1, EXO70H5, EXO70H6, EXO70H7, EXPA16, EYA, EYE, FAAH, FAB1C, FAC1, FAD8, FADA, FAR1,
FAR4, FAR6, FAS1, FASS, FaTA, FBA6, FBA8, FBH2, FBS1, FBW2, FBX2, FD1, FdC2, FDM3, FDM4, FER2, FER3, FER4, Fes1A, FH, FH3, Fh5, FH6, FHY1, FIB,
FIB4, FIP1, FIP1[V], FIP2, FKBP12, FKBP13, FKBP53, FKD1, FKF1, FLA1, FLA20, FLN1, FLP, FLP1, FLS1, FLS2, FLS3, FLU, FMO GS-OX1, FMO GS-OX2, FMO GS-OX4, FNR1, FP3, FQR1, FRA1,
FRA8, FRK1, FRL2, FRO1, FRO4, FRO6, FRS10, FRS6, FT, ftsh3, FTSH6, FtsHi1, FTSZ1-1, FU, FUM1, FUS12, FUS5, FUT12, FUT6, FWA, G-TMT, G2484-1, G3Pp1, G6PD2, GA20OX1,
GA20OX2, GA20OX5, GA2OX4, GA2OX8, GA3, GA3OX1, GA3OX4, GAE1, GAE2, GAE6, GALS1, GAMMA CA2, GAMMA-ADAPTIN 1, GAMMA-TIP, GAMMA-VPE, GAMT2, GAPB, GAPC1, GAPC2, GATA14, GATA23, GATA3, GATA7, GATL10, GATL6,
GAUT12, GB2, GBF3, GBF4, GC1, GC4, GDC1, GDCH, GDH2, GDPD3, GER1, GEX2, GEX3, GF14 PHI, GFAT, GGR, GGT4, GH9A1, GH9A4, GH9B7, GIP1, GL2, GlcNAc1pUT2, GLN1;5, GLR1.1,
GLR2.1, GLR2.6, GLR2.7, GLR5, GLT1, GLU2, GLUR2, GLY3, GMI1, GN, GNA1, GolS1, GolS2, GolS3, GONST3, GORK, GPAT2, GPAT3, GPAT8, GPDHp, GPT2, GR1, GRF1, GRF11, GRF2,
GRF5, GRF6, GRF8, GRF9, GRIK1, GRP18, GRP9, GRX4, GRXC2, GSA2, GSL03, GSL04, GSL05, GSL10, GSNAP, GSTF5, GSTF7, GSTL2, GSTU1, GSTU13, GSTU19, GSTU2, GSTU4, GSTU5, GT13,
GTA2, GTB1, GTE2, GTE3, GTG1, GTL1, GulLO3, GUT1, HA1, HA11, HA2, HA3, HA5, HA6, HA8, HAC5, HAE, HAF01, HAF2, HAL3A, HAM1, HAM2, HAP8, Haspin, HB-12,
HB-7, HB-8, HB16, HB17, HB20, HB22, HB26, HB30, HB31, HB5, HBP1, HCAR, HCC1, HCF101, HCF107, HCF136, HCF173, HCF243, HCS1, HD2B, HD2C, HDA05, HDA08, HDA15, HDA7,
HDG1, HDG11, HDG12, HDG7, HDT4, HEMA2, HEMA3, HEMD, HEME1, HEME2, HFR1, HINT 2, HIP1, HIRA, HK1, HKT1, HMA2, HMA3, HMA4, HMGB4, HMGB5, HO3, HON4, Hop2, Hop3,
HOS15, HR4, HRD, Hrd1A, HSA32, HSBP, HSC70-1, HSD3, HSF A4A, HSF4, HSFA1D, HSFA2, HSFA3, HSFA7A, HSFB2A, HSFB4, HSL1, HSL2, HSP101, HSP17.4, HSP17.6A, HSP17.6II, HSP18.2, HSP21, HSP23.6-MITO,
HSP60, HSP60-2, HSP70, Hsp70-15, Hsp70-2, Hsp70b, HSP70T-2, HSP81-2, HSP81-3, Hsp89.1, HSP90.1, HSP91, HST, HT1, HTA13, HTB1, HTB4, HTB9, HUB1, HUB2, HVA22K, HVT1, HWS, HYR1, IAA15,
IAA2, IAA30, IAA5, IAGLU, IBM1, ICR1, IDD1, IDD16, IDD5, IDH-VI, IGMT4, IGMT5, IIL1, IKU2, ILA, ILL2, IM, IMD1, IMK2, IMS1, IMS2, INO80, INT1, INT4, IP5PII,
iPGAM2, IPK2BETA, IPT1, IQD16, IQD26, IQD28, IQD31, IRE, IRE1A, IREG3, IRT2, IRX14-L, IRX9-L, ISA1, ISA3, ISI1, ITN1, J2, J20, J3, J8, JAZ10, JMJ18, JMJD5, JOSL,
KAC2, KAN, KAPP, KCO3, KCS10, KCS11, KCS13, KCS16, KCS17, KCS19, KCS2, KCS4, KCS5, KCS8, KCS9, KEA3, KEA4, KEA6, KIN1, KIN11, KINESIN-12B, KING1, KIPK, KLCR1, KNAT1,
KNAT2, KNU, KP1, KPL, KT2/3, KUOX1, KUP6, KUP7, LAC1, LAC11, LACS4, LACS8, LAF1, LAP5, LATE, LAZ5, LBD14, LBD18, LBD22, LBD39, LBD42, LBO1, LCAT3, LCD1, LCL1,
LCR, LCR11, LCR12, LCR15, LCR56, LCR67, LCV1, LCV3, LDOX, LEA4-5, LEJ1, LEJ2, LFY, LGT8, LHCA3, LHCB3, LHCB4.1, LHCB4.2, LHY, LIF2, LIG6, LINC2, LINC3, LINC4, LIP1,
LIS, LNG2, LOG5, LON1, LON2, LON3, LON4, LOS2, LOV1, LPA1, LPAT3, LPLAT2, LpxD2, LRL1, LRX3, LSH5, LSM1B, LSM2, LSM3A, LSM3B, LSM6B, LSMT-L, LSU2, LTI78, LUL2,
LUL3, LUL4, LURP1, LUT2, LYC, LYK3, LYM1, LYM2, LYM3, LZF1, MAC3B, MAF3, MAF5, MAKR4, MAKR6, MAM1, MAMI, MAML-4, MAP18, MAP1D, MAP3KA, MAP65-4, MAP70-1, MAP70-4, MAP70-5,
MAPKKK20, MAPKKK21, MAPKKK6, MAPKKK9, MAPR3, MAX2, MBD13, MBD6, MBD8, MBF1A, MBF1C, MC6, MCCB, MCM4, MCM5, MCM8, MDAR6, MDP40, MED19A, MED31, MEE16, MEE18, MEE20, MEE23, MEE27,
MEE3, MEE44, MEE45, MEE48, MEE5, MEE50, MEE55, MEE62, MEF3, MEF7, MEI1, MEMB11, MES11, MES12, MET1, MFDX2, MGD2, MGH3, MGT1, MGT3, MGT7, MHX, MIF2, MIF3, MIR156a,
MIR156h, MIR157a, MIR157c, MIR157d, MIR159a, MIR159c, MIR166c, MIR167a, MIR169c, MIR171c, MIR172a, MIR391, MIR394a, MIR394b, MIR395e, MIR396b, MIR781a, MIR824, MIR828, MIR837, MIR840, MIR843, MIR844, MIR850, MIR861,
MIR863, MIRO2, MKK10, MKK2, MKK3, MKK4, MKK9, MKP1, MKP2, MKS1, ML1, ML3, MLO2, MLO4, MLO5, MLO8, MLP328, mMDH2, MMZ3, MO1, MORF4, MOS14, MOS7, MOT1, MP,
MPB2C, MPK12, MPK4, MPK6, MPK7, MPK9, MPL1, MPS1, MRE11, MRL1, MS3, MS5, MSD1, MSH2, MSH3, MSH6, MSH7, MSI1, MSL4, MSL6, MSL9, MSRA5, MSRB7, MSRB8, MST1,
MT1A, MT2A, MT2B, MTHSC70-2, mtLPD2, MTM1, MUG6, MUR3, MUR4, MURE, MYA2, MYB1, MYB111, MYB119, MYB121, MYB15, MYB17, MYB25, MYB3R2, MYB4, MYB5, MYB53, MYB61, MYB62, MYB64,
MYB65, MYB67, MYB68, MYB70, MYB80, MYB82, MYB85, MYB88, MYB94, MYC2, MYR2, NAC017, NAC023, NAC047, NAC050, NAC052, NAC066, NAC069, NAC073, NAC085, NAC099, NAC101, NAC2, NADK2, NADP-ME1,
NAI1, NAKR2, NAKR3, NAMT1, NAPRT1, NARA5, NBP35, NBR1, NCBP, NCED2, NCED3, NDA2, NDB2, NDB4, NDF5, NdhO, NEK1, NEK2, NEK3, NEK6, NET1A, NET1C, NET1D, NET2D, NF-YA2,
NF-YA5, NF-YA6, NF-YA8, NF-YB6, NF-YC3, NF-YC8, NFD6, NFS1, NFU2, NFU4, NFXL2, NHX1, NHX4, NIA1, NIK3, NIMIN-3, NIP4;2, NLA, NLP1, NLP7, nMAT1, NMT1, NMT2, NOA1, NOGC1,
NOL, NOXY38, NPC3, NPC4, NPGR1, NPGR2, NPH3, NPR4, NPY5, NQR, NRPB1, NRPB8A, NRPD1B, NRPD2A, NRPD7, NRT1.1, NRT1.5, NRT1.8, NRT1:2, NRT2.7, NS1, NTF2A, NTF2B, NTMC2T5.1, NTMC2T5.2,
NTMC2T6.1, NTRB, NUA, NUB, NUDT17, NUDT18, NUDT20, NUDT24, NUDT7, NUDT9, NUDX14, NUP1, NUP155, OASC, OBE2, OBF5, OBP1, OBP2, OBP3, OBP4, OCT5, OCT6, OEP80, OFP13, OFP14,
OFP15, OFP18, OFP2, OFP3, OFP5, OFP8, OLEO3, OLI2, OPS, OPT1, OPT8, ORA47, ORC1A, ORC6, ORG1, ORP2A, ORP2B, ORP3C, ORP4C, OSB4, OTLD1, OTP81, OVA1, OVA5, OXP1,
OXS2, OXS3, OZS1, P58IPK, P5CS1, PA2, PAA1, PAB1, PAB6, PAB8, PAC1, PAD2, PAE1, PAE2, PAF1, PAH1, PAHX, PAL2, PAM1, PANC, PAO1, PAO2, PAO5, PAP13, PAP19,
PAP24, PAP26, PAPS2, PAR1, PARC6, PARG2, PARP2, PARVUS, PBC2, PBCP, PBG1, PCN, PCNA1, PCNA2, PDCB1, PDE320, PDE329, PDE338, PDE345, PDIL1-6, PDK, PDLP1, PDLP4, PDLP8, PDX1.2,
PEL3, PELPK1, PEN2, PEN3, PEPC1, PEPR1, PERK10, PERK12, PERK14, PERK15, PERK8, PES2, PEX1, PEX11A, PEX11C, PEX12, PEX22, PEX7, PFA-DSP1, PFA-DSP4, PFK3, PFK4, PFK7, PGK, PGLP2,
PGM2, PGM3, PGN, PGP10, PGR5-LIKE A, PGSIP1, PGSIP4, PGSIP5, PGSIP6, PHB2, PHB3, PHB5, PHE1, PHO1, PHO1;H1, PHO2, PHOS34, PHOT2, Phox2, PHR1, PHS1, PHT1;4, PHT1;5, PHT1;8, PHT1;9,
PHT2;1, PHYC, PHYE, PHYLLO, PI-4KBETA2, PI4K GAMMA 1, PI4K GAMMA 7, PID2, PIF4, PIN1AT, PIP1B, PIP2;5, PIP2A, PIP3, PIR121, PIRL2, PIRL4, PIRL6, PKR2, PKS1, PKS2, PKT3, PLA-I{beta]2, PLA2-DELTA, PLC4,
PLDGAMMA1, PLDGAMMA2, PLDP2, PLL1, PLSP1, PMD1, PMD2, PMDH2, PME1, PME61, PMEAMT, PMEI5, PMI1, PMSR1, PMSR4, PMT1, PMT2, PMZ, PNM1, PNP-A, PnsB2, PnsB3, Pnsl5, PNT1, POD1,
POK1, POK2, POLH, POR, POR C, PP2-A12, PP2-A15, PP2-B10, PP2A-4, PP2C5, PP2CG1, PPa2, PPa3, PPa6, PPC4, PPCK1, PPDK, PPI1, PPI2, PPR336, PPR40, PPT1, PRA7, PRD3, PRE5,
PREP2, PRF3, PRF4, PRH75, PRHA, PRK1, PRK3, PRK5, PRN, PRORP1, PROT1, ProT3, PRP39, PRP4, PRP40C, PRR1, PRR3, PRR7, PRT6, PRXCA, PRXIIF, PRXQ, PRXR1, PS2, PSAD-1,
PSAE-2, PSAG, PSAN, PSAT, PSBO2, PSBP-2, PSD, PSD3, PSK4, PSK6, PSKR1, PSKR2, PSRP2, PSRP6, PSY, PSY1R, PTAC15, PTAC17, PTB1, PTM, PTR3, PUB13, PUB15, PUB18, PUB22,
PUB23, PUB29, PUB4, PUB9, PUCHI, PUM10, PUM11, PUM12, PUM14, PUM15, PUM18, PUM21, PUM24, PUM4, PUM5, PUM7, PUM8, PUM9, PUP11, PUP15, PUP19, PUR ALPHA-1, PUR2, PUR4, PUR5,
PUR7, PUT4, PUX3, PUX4, PUX5, PWP2, PXMT1, PXY, PYD4, PYL4, PYM, PYR4, QKY, QRT2, QRT3, QWRF9, RAB7A, RABA1e, RABA1f, RABA2b, RABA2c, RABA4D, RABA5E, RABB1a, RABC2A,
RABE1b, RABG3B, RAD4, RAD5, RAD51, RAD51C, RAD52-2, RAD54, RALF23, RALFL10, RALFL17, RALFL22, RAN3, RANBP1, RAP2.10, RAP2.12, RAP2.2, RAP2.4, RAV2, RBCS2B, RBL13, RBL7, RBOH F, RBP47B, RBP47C,
RCA, RCAR3, RCD1, RD26, RD28, RDR2, RECA3, RECQI1, RECQSIM, REF4, REF6, REM1, REP, RER1B, REV, REV1, REV3, RFC1, RFC3, RFL1, RFO1, RFR1, RGA1, RGD3, RGL3,
RGLG1, RGLG2, RGTA1, RGTA2, RH1, RH36, RH8, RHA1, RHC2A, RHD1, RHF2A, RHL2, RHL41, RHM1, RHM3, RHS18, RIC1, RIC10, RIN1, RIP2, RIP3, RIP4, RIP5, RKD5, RKP,
RLF, RLK, RLK902, RLP13, RLP15, RLP16, RLP19, RLP21, RLP23, RLP26, RLP27, RLP29, RLP30, RLP32, RLP33, RLP34, RLP37, RLP43, RLP47, RLP50, RLP53, RLP56, RLP7, RLP9, RMF,
RMR1, RNR1, RNR2A, RNS2, ROC1, ROF1, ROPGEF1, ROPGEF12, ROPGEF13, ROPGEF14, ROPGEF2, ROPGEF3, ROPGEF6, ROXY1, RPA32B, RPI2, RPK2, RPL16B, RPL18AA, RPL34, RPL3B, RPN1A, RPN1B, RPP13, RPP4,
RPS1, rps15ae, RPS17, RPS18C, RPS2, RPS4, RPT1A, RPT6A, RR1, RR10, RR2, RRC1, RRP41, RS2Z32, RSH2, RSW3, RTFL12, RTFL15, RTFL17, RTFL18, RTFL19, RTFL2, RTFL20, RTFL21, RTFL3,
RTFL4, RTFL5, RTFL7, RTM2, RTNLB13, RUG3, RUL1, RUS1, RUS6, RUXF, RVE2, RXF26, RXW8, S6K2, SAC3B, SAC8, SAG29, SAHH2, SAL2, SAMC1, SAP10, SAR3, SAUL1, SAUR28, SBE2.1,
SBI1, SBT3.3, SBT4.13, SBTI1.1, SCAB1, SCAMP5, SCAR2, SCAR4, SCC3, SCI1, SCL14, SCL3, SCL30, SCL30A, SCO1, SCO3, SCPL13, SCPL15, SCPL51, SCRL16, SCRL4, SCY1, SDD1, SDG14, SDG16,
SDG37, SDG4, SDH1-2, SDH2-2, SDH4, SDH5, SDH8, SDN1, SDS, SDT, SEC1B, SEC5B, SEC6, SEC61 BETA, SEOR1, SEP2, SERAT2;1, SERK4, SERPIN1, SESA4, SETH5, SETH6, SEU, SEX1, SFC,
SFR2, SGB1, SGP2, SGR2, SGR4, SGR9, SGT1A, SHA1, SHB, SHOT1, SHP1, SHR, SIAR1, SIGF, SIP1, SIP2, SIP3, SIRB, SIS3, SK1, SK14, SK18, SK19, SKdZeta, SKIP,
SKIP2, SKIP4, SKL1, SKP2A, SKP2B, sks12, SKS6, SKU5, SLAH2, SLP1, SLP2, SLP3, SMAP1, SMC2, SMC5, SMG7, SMT2, SMU1, SNAP29, SNM1, SNRK2-8, SNRK2.10, SNRK2.2, SNRK2.3, SNRK2.5,
SNX1, SOB3, SOBER1, SOL1, SOS3, SOS4, SOS5, SOT12, SP1L1, SPA1, SPA2, SPA3, SPA4, SPDS3, SPI, SPL1, SPL12, SPL14, SPL7, SPP, SPP1, SPPL2, SPS2, SPX1, SPX2,
SPX4, SQE2, SR30, SR45a, SRF2, SRF3, SRF6, SRO2, SRO5, SS2, SSI2, SSP4, STI, STOMAGEN, STP11, STP12, STP6, STR18, STRS1, STS, STT3A, STY2, SUB, SUB1, SUC1,
SULTR3;5, SUMM2, SUP, SUS1, SUS2, SUV2, SUVH6, SUVR4, SUVR5, SVL2, SVP, SWAP70, SWC2, SWEET1, SWEET10, SWI2, SWP, SYN1, SYN2, SYN3, SYN4, SYP121, SYTB, SYTD, SZF1,
TAF4B, TAF7, TAG1, TAP46, TBL2, TBL20, TBL22, TBL35, TBL38, TBL39, TBL4, TBL41, TBL43, TBL5, TCH2, TCH3, TCH4, TCX2, TDP1, TED4, TEL1, TERT, TES, TET4, TEX1,
TGA9, TGG2, TGH, TH1, THA1, THI2.1, THI2.2, Tic20-IV, TIFY8, TIL, TIL2, TIM10, TIM17-1, TIM17-3, TIM50, TIN1, TIP2, TK1b, TLP4, TLP5, TLP8, TLP9, TMAC2, TMK1, TMN7,
TMT1, TO1, TO2, TOC120, TOC132, TOC159, TOC75-III, TOC75-IV, TOE2, TOM22-V, TOM2A, TOPII, TOPP1, TOPP6, TOPP7, TOR, TPC1, TPK4, TPL, TPP, TPPB, TPPC, TPPH, TPPI, TPPJ,
TPR12, TPR16, TPR2, TPR3, TPR5, TPR6, TPR7, TPR8, TPR9, TPS2, TPS3, TPS4, TPS5, TPX1, TRANS11, TRB2, TRFL2, TRFL5, TRFL7, TRFL9, TRM10, TRM11, TRM12, TRM15, TRM17,
TRM21, TRM24, TRM25, TRM28, TRM3, TRM31, TRM4, TRM5, TRM6, TRM7, TRM82, TRN2, TRO, TROL, TRX z, TRZ1, TSK, TSL, TSO1, TTA1, TTG1, TTG2, TTL4, TTN8, TTR1,
TUA4, TUA6, TUB1, TUB3, Tudor2, U2.7, U2AF35B, U49.1, U6acat, UAP56b, UBA 2, UBA1, UBA1A, UBC1, UBC11, UBC2, UBC20, UBC23, UBC25, UBC28, UBC30, UBC33, UBC34, UBC5, UBC6,
UBC8, UBL5, UBP15, UBP18, UBP21, UBP22, UBP25, UBP4, UBQ14, UBQ4, UBQ7, UBQ9, UCH3, UCNL, UCP2, UDG4, UEV1D-4, UGLYAH, UGP2, UGP3, UGT71B5, UGT71B8, UGT72E2, UGT73B2, UGT73B3,
UGT73B5, UGT75B1, UGT76C1, UGT78D1, UGT84A3, UGT87A2, UKL2, ULT2, UMAMIT21, UMAMIT23, UMAMIT3, UMAMIT30, UMAMIT38, UMAMIT8, UNE1, UNE17, UNE2, UNE6, UNG, UPB1, UPF3, UPL6, UPL7, URED, UTR6,
UVH1, UVH6, UVR3, UXS3, UXS4, VAB3, VAG2, VAM3, VAMP721, VAMP724, VAMP726, VAR1, VDAC3, VDAC4, VEL1, VEP1, VHA-A1, VIM1, VIN3, VIP2, VIP3, VIP5, VLN3, VLN4, VLN5,
VOZ2, VPS11, VPS15, VPS24.2, VPS26B, VPS28-2, VPS35C, VPS37-1, VPS54, VSP2, VSR1, VTI13, WAKL1, WAKL7, WAVE2, WAVH2, WDR55, WEB1, WEE1, WIH1, WIH2, WIN1, WIN2, WIP1, WIT1,
WNK1, WNK7, WOX10, WOX13, WOX5, WR3, WRI1, WRKY2, WRKY21, WRKY22, WRKY32, WRKY42, WRKY53, WRKY58, WRKY6, WRKY67, WRKY74, WRKY75, WRKY8, WRKY9, WRR4, WSIP2, WUS, XDH1, XF1,
XI-I, XIA, XIF, XIG, XIH, XIJ, XIK, XND1, XRCC4, XT1, XTH17, XTH5, XXT3, YAB2, YAK1, YDA, YKT61, YLS7, YSL2, YSL4, YUC10, YUC2, YUC3, YUC8, YY1,
ZAT6, ZAT7, ZEU1, ZFN2, ZFP10, ZFP2, ZFP5, ZIM, ZIP4, ZML2, ZPR3, ZW18, ZYP1a, ZYP1b
